Organism: Homo sapiens
Source: DSigDB
Evidence: PubChem bioassay activity

Targets (3):
- CHRM1 (cholinergic receptor muscarinic 1)
- ITGA4 (integrin subunit alpha 4)
- TDP1 (tyrosyl-DNA phosphodiesterase 1): Potency 14.9631 uM

Compound: myo-inositol
